microRNA set: TMTC1
Species: Homo sapiens
Database: miEAA, miRTarBase mature

microRNAs (88):
hsa-miR-374a-5p, hsa-miR-130b-3p, hsa-miR-5088-3p, hsa-miR-548t-3p, hsa-miR-548x-5p, hsa-miR-670-3p, hsa-miR-6894-5p, hsa-miR-4295, hsa-miR-3666, hsa-miR-6779-5p, hsa-miR-1468-3p, hsa-miR-6785-5p, hsa-miR-890, hsa-miR-7854-3p, hsa-miR-497-3p, hsa-miR-30c-2-3p, hsa-miR-3157-5p, hsa-miR-149-3p, hsa-miR-4661-3p, hsa-miR-125b-2-3p, hsa-miR-3613-3p, hsa-miR-27b-3p, hsa-miR-30c-1-3p, hsa-miR-6776-3p, hsa-miR-320a-3p,
hsa-miR-369-3p, hsa-miR-7160-5p, hsa-miR-6780a-5p, hsa-miR-6778-5p, hsa-miR-301b-3p, hsa-miR-6884-5p, hsa-miR-130a-3p, hsa-miR-627-3p, hsa-miR-548aj-5p, hsa-miR-548p, hsa-miR-548f-5p, hsa-miR-5692c, hsa-miR-3929, hsa-miR-5695, hsa-miR-7106-5p, hsa-miR-4691-5p, hsa-miR-485-5p, hsa-miR-1305, hsa-miR-548ap-3p, hsa-miR-19a-3p, hsa-miR-3064-3p, hsa-miR-335-3p, hsa-miR-1238-3p, hsa-miR-3689b-3p, hsa-miR-7162-3p,
hsa-miR-1233-5p, hsa-miR-519a-3p, hsa-miR-6792-3p, hsa-miR-7849-3p, hsa-miR-4478, hsa-miR-6788-5p, hsa-miR-6883-5p, hsa-miR-561-3p, hsa-miR-4691-3p, hsa-miR-6866-3p, hsa-miR-374b-5p, hsa-miR-548aw, hsa-miR-6749-3p, hsa-miR-519b-3p, hsa-miR-30b-3p, hsa-miR-188-5p, hsa-miR-5692b, hsa-miR-607, hsa-miR-3910, hsa-miR-655-3p, hsa-miR-4715-3p, hsa-miR-1273h-5p, hsa-miR-4666a-3p, hsa-miR-374c-5p, hsa-miR-6134,
hsa-miR-301a-3p, hsa-miR-3689c, hsa-miR-548aa, hsa-miR-19b-3p, hsa-miR-887-5p, hsa-miR-548g-5p, hsa-miR-665, hsa-miR-4728-5p, hsa-miR-6799-5p, hsa-miR-193b-3p, hsa-miR-3689a-3p, hsa-miR-519c-3p, hsa-miR-454-3p
